Compound: GW8510
Species: Homo sapiens
Database: DGIdb

Targets (4):
- CDK5 (cyclin dependent kinase 5): DTC
- CDK5R1 (cyclin dependent kinase 5 regulatory subunit 1): DTC
- GSK3A (glycogen synthase kinase 3 alpha): DTC
- GSK3B (glycogen synthase kinase 3 beta): DTC
